Organism: Xenopus tropicalis
Source: Gene Ontology annotations
Aspect: biological process
Evidence codes: IBA biological aspect of ancestor; IEA electronic annotation

Genes annotated directly (2):
- kcnj1 (potassium inwardly rectifying channel subfamily J member 1): acts upstream of or within, IEA
- wwp2 (WW domain containing E3 ubiquitin protein ligase 2): involved in, IBA

Further genes annotated to more specific terms (39):
akap6, aplnr, cacng1, cacng6, casq1, casq2, commd1, dpp10, dpp6, fkbp1a, fkbp1b, fmr1, fxyd1, fxyd6, kcnab1, kcnab2, kcnab3, kcnip1, kcnip2, kcnip3, kcnip4, kcnk16, kcnrg, kcns1, kcns2,
LOC100493708, npsr1, slc31a2, stac, stac2, stac3, tesc, tmem38a, tmem38b, trdn, wnk1, wnk2, wnk3, wnk4

GO term: regulation of monoatomic ion transmembrane transport
Any process that modulates the frequency, rate or extent of the directed movement of ions from one side of a membrane to the other.
Identifier: GO:0034765
Synonyms: regulation of ion membrane transport; regulation of transmembrane ion transport
Parent terms: is a regulation of transmembrane transport; is a regulation of monoatomic ion transport
Regulates: regulates monoatomic ion transmembrane transport
Child terms with annotated genes: negative regulation of monoatomic ion transmembrane transport (3); positive regulation of monoatomic ion transmembrane transport (12); regulation of monoatomic cation transmembrane transport (39)
